microRNA set: AGGGUUG
Species: Homo sapiens
Database: miEAA, miRBase Seed family mature

microRNAs (1):
hsa-miR-296-3p
